inguinal fat pad
Mus musculus, Alliance of Genome Resources curated wild-type expression

Identifier: EMAPA:36555
Parent terms: is a fat pad
Aspect: anatomical structure

Genes expressed here (13):
- Adipoq (adiponectin, C1Q and collagen domain containing): (TS28, northern) PMID:12588883
- Arglu1 (arginine and glutamate rich 1): (TS28, RT-PCR) PMID:30698747
- Arl15 (ADP-ribosylation factor-like 15): (TS28, western) PMID:37773757
- Cebpa (CCAAT/enhancer binding protein alpha): (TS28, western) PMID:33888555; (TS28, northern) PMID:12588883
- Cntf (ciliary neurotrophic factor): (TS25, immunohistochemistry) PMID:26718832
- Fabp4 (fatty acid binding protein 4, adipocyte): (TS28, northern) PMID:12588883
- Fasn (fatty acid synthase): (TS28, western) PMID:33888555; (TS28, northern) PMID:12588883
- Lep (leptin): (TS28, northern) PMID:12588883
- Nr3c1 (nuclear receptor subfamily 3, group C, member 1): (TS28, RT-PCR) PMID:30698747
- Pparg (peroxisome proliferator activated receptor gamma): (TS28, western) PMID:33888555
- Retn (resistin): (TS28, northern) PMID:12588883
- Scd1 (stearoyl-Coenzyme A desaturase 1): (TS28, northern) PMID:12588883; (TS28, western) PMID:33888555
- Sncg (synuclein, gamma): (TS28, western) PMID:18424589
